ABalpappa
Caenorhabditis elegans, Alliance of Genome Resources curated wild-type expression

embryonic cell

Identifier: WBbt:0005924
Parent terms: is a embryonic cell

Genes expressed here (5):
- hlh-2 (Helix-loop-helix protein hlh-2): (Nematoda Life Stage, immunohistochemistry) PMID:9187144
- elt-6 (Transcription factor elt-6): (Nematoda Life Stage, in situ reporter) PMID:11532911
- egl-18 (Putative transcription factor egl-18): (Nematoda Life Stage, in situ reporter) PMID:11532911
- pes-1 (Forkhead box protein pes-1): (Nematoda Life Stage, in situ reporter) PMID:8162851
- pha-4 (Defective pharyngeal development protein 4): (Nematoda Life Stage, in situ reporter) PMID:18587405
